microRNA set: detection of calcium ion
Species: Homo sapiens
Database: miEAA, miRPathDB GO Biological process mature

microRNAs (3):
hsa-miR-4678 hsa-let-7c-3p hsa-miR-196b-5p
